Organism: Homo sapiens
Source: miEAA, NPInter mature

microRNAs (33):
- hsa-miR-138-2-3p
- hsa-miR-106b-3p
- hsa-miR-18a-3p
- hsa-miR-323a-3p
- hsa-miR-96-5p
- hsa-miR-149-3p
- hsa-miR-324-3p
- hsa-miR-23b-3p
- hsa-miR-342-3p
- hsa-miR-186-3p
- hsa-miR-877-3p
- hsa-miR-501-3p
- hsa-miR-1236-3p
- hsa-miR-563
- hsa-miR-93-3p
- hsa-miR-300
- hsa-miR-96-3p
- hsa-miR-381-3p
- hsa-miR-769-3p
- hsa-miR-624-3p
- hsa-miR-25-3p
- hsa-miR-331-3p
- hsa-miR-1229-3p
- hsa-miR-762
- hsa-miR-615-3p
- hsa-miR-185-3p
- hsa-miR-1183
- hsa-miR-675-3p
- hsa-miR-150-3p
- hsa-miR-423-5p
- hsa-miR-766-3p
- hsa-miR-18b-3p
- hsa-miR-1182

microRNA set: GAPDH
